Organism: Danio rerio
Source: Gene Ontology annotations
Aspect: biological process
Evidence codes: IBA biological aspect of ancestor

Genes annotated directly (3):
- chrna1 (cholinergic receptor nicotinic alpha 1 subunit): involved in, IBA
- chrna2b (cholinergic receptor nicotinic alpha 2b subunit): involved in, IBA
- chrna4a: involved in, IBA

Further genes annotated to more specific terms (2):
- cct8 (chaperonin containing TCP1, subunit 8 (theta))
- gabbr1b (gamma-aminobutyric acid type B receptor subunit 1b)

GO term: response to nicotine
Any process that results in a change in state or activity of a cell or an organism (in terms of movement, secretion, enzyme production, gene expression, etc.) as a result of a nicotine stimulus.
Identifier: GO:0035094
Parent terms: is a response to chemical
Child terms with annotated genes: behavioral response to nicotine (2)
